GO term: optic vesicle morphogenesis
Species: Homo sapiens
Database: Gene Ontology annotations
Description: The developmental process pertaining to the formation and shaping of the optic vesicle. This process begins with the specific processes that contribute to the appearance of the vesicle and ends when the vesicle has evaginated. The optic vesicle is the evagination of neurectoderm that precedes formation of the optic cup.
Identifier: GO:0003404
Parent terms: is a embryonic morphogenesis; is a tissue morphogenesis; part of embryonic camera-type eye morphogenesis
Aspect: biological process
Evidence codes: IEA electronic annotation; ISS sequence or structural similarity

Genes annotated directly (2):
- TFAP2A (transcription factor AP-2 alpha): involved in, ISS
- SIX3 (SIX homeobox 3): involved in, ISS; IEA
